# proton-transporting two-sector ATPase complex, catalytic domain

Organism: Sus scrofa
Source: Gene Ontology annotations
Aspect: cellular component
Evidence codes: IEA electronic annotation

A protein complex that forms part of a proton-transporting two-sector ATPase complex and catalyzes ATP hydrolysis or synthesis. The catalytic domain (F1, V1, or A1) comprises a hexameric catalytic core and a central stalk, and is peripherally associated with the membrane when the two-sector ATPase is assembled.

Genes annotated directly (3):
- A0A5G2QGM6: part of, IEA
- ATP6V1E1 (ATPase H+ transporting V1 subunit E1): part of, IEA
- ATP6V1E2 (ATPase H+ transporting V1 subunit E2): part of, IEA

Further genes annotated to more specific terms (10):
ATP6V1C2 ATP6V1A ATP6V1G1 ATP6V1G2 ATP6V1B1 ATP6V1B2 ATP6V1G3 ATP6V1F ATP6V1C1 ATP6V1H

Identifier: GO:0033178
Parent terms: is a membrane protein complex; part of proton-transporting two-sector ATPase complex
Child terms with annotated genes: proton-transporting V-type ATPase, V1 domain (12)
